Organism: Mus musculus
Source: Alliance of Genome Resources disease annotations
Evidence codes: IEA electronic annotation

Associated genes (4):
- Ctla4 (cytotoxic T-lymphocyte-associated protein 4): implicated via orthology, IEA based on CTLA4 (Hsa)
- H2-Ab1 (histocompatibility 2, class II antigen A, beta 1): implicated via orthology, IEA based on HLA-DQB1 (Hsa)
- Icam1 (intercellular adhesion molecule 1): implicated via orthology, IEA based on ICAM1 (Hsa)
- Il1a (interleukin 1 alpha): implicated via orthology, IEA based on IL1A (Hsa)

Disease: iridocyclitis
Acute or chronic inflammation of the iris and ciliary body characterized by exudates into the anterior chamber, discoloration of the iris, and constricted, sluggish pupil. Symptoms include radiating pain, photophobia, lacrimation, and interference with vision.
Identifier: DOID:9383
Synonyms: heterochromic cyclitides; heterochromic cyclitis; iridocyclitides; primary iridocyclitis
Parent terms: is a anterior uveitis; is a iris disease
